Organism: Escherichia coli K-12
Source: Gene Ontology annotations
Aspect: molecular function
Evidence codes: EXP inferred from experiment; IDA direct assay; IEA electronic annotation; IMP mutant phenotype

Genes annotated directly (1):
- asnS: enables, IDA PMID:1544480; EXP PMID:2009959; IMP PMID:334719; IEA

GO term: asparagine-tRNA ligase activity
Catalysis of the reaction: L-asparagine + ATP + tRNA(Asn) = AMP + Asn-tRNA(Asn) + diphosphate + 2 H+.
Identifier: GO:0004816
Synonyms: asparaginyl-tRNA synthetase activity
Parent terms: is a aminoacyl-tRNA ligase activity
